# MHC class Ib protein complex assembly

Organism: Homo sapiens
Source: Gene Ontology annotations
Aspect: biological process
Evidence codes: IMP mutant phenotype

The aggregation, arrangement and bonding together of a set of components to form an MHC class Ib protein complex. Class Ib here refers to non-classical class I molecules.

Genes annotated directly (1):
- TAPBP (TAP binding protein): involved in, IMP PMID:12582157

Identifier: GO:0002398
Parent terms: is a MHC protein complex assembly
